# Peters plus syndrome

Organism: Mus musculus
Source: Alliance of Genome Resources disease annotations
Evidence codes: IEA electronic annotation; TAS traceable author statement

A syndrome that is characterized by anterior chamber eye anomalies, short limbs with broad distal extremities, characteristic facial features, cleft lip/palate, and variable developmental delay/intellectual disability.

Associated genes (1):
- B3glct (beta-3-glucosyltransferase): implicated, TAS (B3glct<tm1b(KOMP)Wtsi>) PMID:31600785; TAS (B3glct<tm1.2Nari>) PMID:31600785 | implicated via orthology, IEA based on B3GLCT (Hsa)

Identifier: DOID:0080201
Synonyms: Krause-Kivlin syndrome; Krause-Van Schooneveld-Kivlin syndrome; Peters anomaly-short limb dwarfism syndrome; Peters anomaly with short limb dwarfism
Parent terms: is a Peters anomaly; is a syndrome; is a Growth Disorders; is a Congenital Limb Deformities; is a cleft lip
